Organism: Homo sapiens
Source: miEAA, NPInter precursor

microRNAs (5):
hsa-mir-32 hsa-mir-1260b hsa-mir-29c hsa-mir-107 hsa-mir-6838

microRNA set: ATP5G3
